# UFD1-NPL4 complex (GO:0036501)

Organism: Homo sapiens
Source: miEAA, GO Annotations indirect mature

microRNAs (113):
- hsa-miR-106b-5p
- hsa-miR-1180-5p
- hsa-miR-1233-5p
- hsa-miR-124-3p
- hsa-miR-1251-5p
- hsa-miR-1273h-3p
- hsa-miR-1296-5p
- hsa-miR-1343-5p
- hsa-miR-138-5p
- hsa-miR-143-5p
- hsa-miR-149-3p
- hsa-miR-191-5p
- hsa-miR-194-3p
- hsa-miR-196a-3p
- hsa-miR-204-5p
- hsa-miR-211-5p
- hsa-miR-2110
- hsa-miR-218-5p
- hsa-miR-2681-5p
- hsa-miR-2909
- hsa-miR-30c-1-3p
- hsa-miR-30c-2-3p
- hsa-miR-3125
- hsa-miR-3128
- hsa-miR-3150a-3p
- hsa-miR-3157-5p
- hsa-miR-3158-3p
- hsa-miR-3160-5p
- hsa-miR-3165
- hsa-miR-3166
- hsa-miR-3175
- hsa-miR-320a-3p
- hsa-miR-3616-3p
- hsa-miR-369-3p
- hsa-miR-374a-5p
- hsa-miR-374b-5p
- hsa-miR-376b-5p
- hsa-miR-376c-5p
- hsa-miR-3916
- hsa-miR-3928-3p
- hsa-miR-3937
- hsa-miR-423-5p
- hsa-miR-4267
- hsa-miR-4436b-3p
- hsa-miR-4446-3p
- hsa-miR-4456
- hsa-miR-4481
- hsa-miR-450a-2-3p
- hsa-miR-4514
- hsa-miR-4632-5p
- hsa-miR-4640-5p
- hsa-miR-4648
- hsa-miR-4659a-3p
- hsa-miR-4659b-3p
- hsa-miR-4691-3p
- hsa-miR-4692
- hsa-miR-4726-5p
- hsa-miR-4728-5p
- hsa-miR-4745-5p
- hsa-miR-4746-3p
- hsa-miR-4755-3p
- hsa-miR-4755-5p
- hsa-miR-4771
- hsa-miR-4779
- hsa-miR-5004-5p
- hsa-miR-5006-3p
- hsa-miR-503-5p
- hsa-miR-5088-5p
- hsa-miR-517-5p
- hsa-miR-545-3p
- hsa-miR-5584-3p
- hsa-miR-5692b
- hsa-miR-5692c
- hsa-miR-623
- hsa-miR-6499-3p
- hsa-miR-6501-3p
- hsa-miR-6721-5p
- hsa-miR-6731-5p
- hsa-miR-6735-5p
- hsa-miR-6741-3p
- hsa-miR-6763-5p
- hsa-miR-6776-5p
- hsa-miR-6778-5p
- hsa-miR-6785-5p
- hsa-miR-6788-5p
- hsa-miR-6810-5p
- hsa-miR-6817-3p
- hsa-miR-6825-5p
- hsa-miR-6832-3p
- hsa-miR-6857-5p
- hsa-miR-6859-5p
- hsa-miR-6862-3p
- hsa-miR-6873-3p
- hsa-miR-6875-3p
- hsa-miR-6878-5p
- hsa-miR-6879-5p
- hsa-miR-6880-5p
- hsa-miR-6883-5p
- hsa-miR-6894-5p
- hsa-miR-6895-5p
- hsa-miR-7110-3p
- hsa-miR-7114-3p
- hsa-miR-7154-3p
- hsa-miR-765
- hsa-miR-766-5p
- hsa-miR-7843-5p
- hsa-miR-7847-3p
- hsa-miR-7973
- hsa-miR-8071
- hsa-miR-8085
- hsa-miR-92a-3p
- hsa-miR-92b-5p
- hsa-miR-939-5p
